iron-sulfur cluster assembly complex
Xenopus tropicalis, Gene Ontology annotations

A protein complex capable of assembling an iron-sulfur (Fe-S) cluster.

Identifier: GO:1990229
Parent terms: is a protein-containing complex; part of cytoplasm
Child terms with annotated genes: cytosolic [4Fe-4S] assembly targeting complex (4); mitochondrial [2Fe-2S] assembly complex (2); mitochondrial [4Fe-4S] assembly complex (1)
Aspect: cellular component
Evidence codes: IEA electronic annotation

Genes annotated directly (1):
- bola1 (bolA family member 1): part of, IEA

Further genes annotated to more specific terms (7):
ciao1 isca2 ciao2b iscu ciao3 nfs1 mms19
